Set: chd5
Species: Homo sapiens
Database: Harmonizome dataset GeneRIF Biological Term Annotations
Description: chromodomain helicase DNA binding protein 5. This gene encodes a member of the chromodomain helicase DNA-binding protein family. Members of this family are characterized by a chromodomain, a helicase ATP-binding domain and an additional functional domain. This gene encodes a neuron-specific protein that may function in chromatin remodeling and gene transcription. This gene is a potential tumor suppressor gene that may play a role in the development of neuroblastoma. [provided by RefSeq, Feb 2012] (NCBI Entrez Gene Database, 26038)
Set type: biological term
Association: gene-biological term associations from literature-supported statements describing functions of genes
Measurement: association by literature curation

Genes (6):
- CHD5 (chromodomain helicase DNA binding protein 5)
- CHD6 (chromodomain helicase DNA binding protein 6)
- KDM4A (lysine demethylase 4A)
- MIR211 (microRNA 211)
- NME1 (NME/NM23 nucleoside diphosphate kinase 1)
- PAFAH1B1 (platelet activating factor acetylhydrolase 1b regulatory subunit 1)
